# patulin

Organism: Homo sapiens
Source: DSigDB
Evidence: PubChem bioassay activity

Targets (7):
- USP1 (ubiquitin specific peptidase 1): Potency 50.1187 uM
- PPARG (peroxisome proliferator activated receptor gamma): Potency 19.9526 uM
- MAPT (microtubule associated protein tau): Potency 1.9953 uM; Potency 2.2387 uM
- TDP1 (tyrosyl-DNA phosphodiesterase 1): Potency 0.1032 uM; Potency 0.1458 uM
- VDR (vitamin D receptor): Potency 12.5893 uM
- MAPK1 (mitogen-activated protein kinase 1): Potency 31.6228 uM
- TP53 (tumor protein p53): Potency 7.9433 uM; Potency 12.5893 uM
